negative regulation of peptide hormone processing
Drosophila melanogaster, Gene Ontology annotations

Any process that decreases the rate, frequency or extent of peptide hormone processing. Peptide hormone processing is the generation of a mature peptide hormone by posttranslational processing of a prohormone.

Identifier: GO:0060570
Parent terms: is a negative regulation of protein processing; is a negative regulation of hormone metabolic process; is a regulation of peptide hormone processing
Regulates: negatively regulates peptide hormone processing
Aspect: biological process
Evidence codes: IMP mutant phenotype

Genes annotated directly (1):
- Spn42Da (Serpin 42Da): involved in, IMP PMID:15201320
